microRNA set: SNX17
Species: Homo sapiens
Database: miEAA, miRTarBase mature

microRNAs (28):
- hsa-let-7a-5p
- hsa-let-7b-5p
- hsa-let-7c-5p
- hsa-let-7d-5p
- hsa-let-7e-5p
- hsa-let-7f-5p
- hsa-let-7g-5p
- hsa-let-7i-5p
- hsa-miR-124-3p
- hsa-miR-18a-3p
- hsa-miR-1910-3p
- hsa-miR-19a-3p
- hsa-miR-19b-3p
- hsa-miR-2682-5p
- hsa-miR-34b-5p
- hsa-miR-4257
- hsa-miR-4458
- hsa-miR-449c-5p
- hsa-miR-4500
- hsa-miR-6511a-5p
- hsa-miR-6750-5p
- hsa-miR-6806-5p
- hsa-miR-6808-5p
- hsa-miR-6822-5p
- hsa-miR-6873-5p
- hsa-miR-6893-5p
- hsa-miR-940
- hsa-miR-98-5p
